Organism: Homo sapiens
Source: DSigDB
Evidence: ChEMBL activity

Targets (5):
- ATAD5 (ATPase family AAA domain containing 5): Potency 2310.0 nM
- CREBBP (CREB binding lysine acetyltransferase): Potency 794.3 nM
- CYP1A2 (cytochrome P450 family 1 subfamily A member 2): AC50 1584.89 nM; AC50 794.33 nM
- GMNN (geminin DNA replication inhibitor): Potency 115.8 nM; Potency 158.5 nM
- HSPB1 (heat shock protein family B (small) member 1)

Compound: nocodazole
